mislocalized nucleus
Schizosaccharomyces pombe, PomBase single-locus phenotype annotations

A physical cellular phenotype in which a cell has a nucleus in an abnormal location. The normal location is at the midpoint of the long axis of the cell.

Identifier: FYPO:0002069
Synonyms: abnormal nucleus location; abnormal nucleus position; displaced nucleus; mislocalised nucleus; misplaced nuclei; misplaced nucleus
Parent terms: is a cellular physical quality phenotype
Child terms with annotated genes: mislocalized nucleus during vegetative growth (62); nucleus mislocalized to cell cortex during nitrogen starvation (2); mislocalized nucleus during mating (1); mononucleate vegetative cell with mislocalized nucleus (16); mislocalized nucleus during G0 (1)

Genes whose perturbation gives this phenotype (1):
- alp11 (tubulin-specific chaperone cofactor B): alp11-924 (partial_amino_acid_deletion, Not assayed or wild type, microscopy) PMID:10473641

Further genes annotated to more specific terms (75):
- alp1 (tubulin-specific chaperone cofactor D Alp1)
- alp4 (gamma tubulin complex GCP2 subunit Alp4)
- amo1 (nuclear rim protein Amo1)
- ase1 (antiparallel microtubule cross-linking factor Ase1)
- atb2 (tubulin alpha 2)
- atg11 (autophagy associated protein kinase regulator Atg11)
- bgs1 (primary septum and spore wall linear 1,3-beta-glucan synthase catalytic subunit Bgs1)
- byr4 (two-component GAP Byr4)
- cdc16 (two-component GAP Cdc16)
- cdc2 (cyclin-dependent protein kinase Cdk1/Cdc2)
- cdc31 (centrin)
- cdt1 (DNA replication licensing factor Cdt1)
- cka1 (serine/threonine protein kinase Cka1)
- clp1 (Cdc14 family protein phosphatase Clp1)
- cut12 (protein Cut12)
- cut2 (securin cut2)
- cut20 (anaphase-promoting complex platform subcomplex scaffold WD repeat subunit Apc4/Cut20)
- cut23 (anaphase-promoting complex TPR lobe subcomplex subunit Apc8)
- cut7 (kinesin-5 family plus-end directed microtubule motor, bimC subfamily Cut7)
- cut9 (anaphase-promoting complex TPR lobe subcomplex subunit Cut9/Apc6)
- dad5 (DASH complex subunit Dad5)
- dis1 (TOG/XMAP215 microtubule plus end tracking polymerase Dis1)
- dma1 (mitotic spindle checkpoint ubiquitin ligase Dma1)
- dnm1 (dynamin-related GTPase Dnm1)
- fus1 (formin Fus1)
- gtb1 (gamma-tubulin)
- imp1 (importin alpha family nuclear import signal receptor adaptor Imp1)
- int6 (translation initiation factor)
- isp6 (vacuolar serine protease Isp6)
- kin1 (MARK/PAR-1 kinase Kin1)
- klp5 (kinesin-8 family plus-end directed microtubule motor Klp5)
- lem2 (LEM domain nuclear inner membrane protein Heh1/Lem2)
- mal3 (microtubule-binding protein Mal3)
- mcl1 (DNA polymerase alpha accessory factor Mcl1)
- mde4 (microtubule-site clamp monopolin complex subunit Mde4)
- mis4 (adherin Mis4)
- mlo3 (RNA-binding protein Mlo3)
- mmb1 (mitochondrial microtubule binder Mmb1)
- mto1 (gamma tubulin complex linker Mto1)
- mto2 (gamma tubulin complex linker Mto2)
- myp2 (Myo3-like myosin II heavy chain myp2)
- nda2 (tubulin alpha 1)
- nda3 (beta-1 tubulin)
- nuc2 (anaphase-promoting complex TPR lobe subcomplex subunit Apc3)
- par1 (serine/threonine protein phosphatase PP2A regulatory subunit B-56 Par1)
- pfd1 (prefoldin subunit 1)
- pfd2 (prefoldin subunit 2)
- pfd3 (prefoldin subunit Pfd3)
- pfd4 (prefoldin subunit 4)
- pfd5 (prefoldin subunit 5)
- pfd6 (prefoldin subunit 6)
- pik3 (phosphatidylinositol 3-kinase Pik3)
- plb1 (lysophospholipase 1)
- pol1 (DNA-directed DNA polymerase alpha catalytic subunit POL1)
- ppc89 (protein Ppc89)
- pqr1 (ubiquitin-protein ligase E3)
- prp2 (U2 small nuclear RNA auxiliary factor small subunit, U2AF-59)
- rad26 (ATR checkpoint kinase regulatory subunit Rad26)
- rfc3 (DNA replication factor C complex subunit Rfc3)
- rpa2 (DNA-directed RNA polymerase I core subunit Rpa2)
- rpn11 (proteasome regulatory particle lid subunit RPN11)
- rpt2 (proteasome regulatory particle base subunit RPT2)
- rsp1 (random septum position protein, DNAJ domain protein Rsp1)
- scn1 (tRNA-Ala)
- scn2 (tRNA-Ala)
- sds23 (protein sds23)
- sid2 (serine/threonine protein kinase (NDR family) Sid2)
- skb15 (p21-activated protein kinase inhibitor Skb15)
- SPOM_SPAC11D3.06 (MatE family transporter)
- SPOM_SPBC3H7.05C (uncharacterized protein)
- spp2 (DNA primase large subunit Spp2)
- tea2 (kinesin family plus-end directed microtubule motor Tea2)
- toe3 (transcription factor)
- top3 (DNA topoisomerase III)
- vps4 (AAA family ATPase Vps4)
